Disease: INTERSTITIAL LUNG AND LIVER DISEASE
Species: Rattus norvegicus
Database: Rat Genome Database disease ontology annotations
Description: An autosomal recessive disorder characterized by onset of respiratory insufficiency and progressive liver disease in infancy or early childhood.
Identifier: DOID:9002394
Synonyms: ILLD; PULMONARY ALVEOLAR PROTEINOSIS, REUNION ISLAND; SEVERE EARLY-ONSET PULMONARY ALVEOLAR PROTEINOSIS DUE TO MARS DEFICIENCY
Parent terms: is a interstitial lung disease; is a liver disease
Evidence codes: ISO sequence orthology

Genes annotated directly (1):
- Mars1 (methionyl-tRNA synthetase 1): ISO from OMIM; ISO from ClinVar PMID:24103465
